Organism: Rattus norvegicus
Source: miEAA, miRTarBase mature

microRNAs (2):
- rno-miR-106b-5p
- rno-miR-93-5p

microRNA set: Rb1
